# MPC1

Organism: Homo sapiens
Source: miEAA, NPInter mature

microRNAs (4):
hsa-miR-137-3p, hsa-miR-217-5p, hsa-miR-331-3p, hsa-miR-6807-3p
